Organism: Rattus norvegicus
Source: miEAA, miRWalk Organs mature

microRNAs (2):
rno-miR-138-5p, rno-miR-181a-5p

microRNA set: Synapses
